# negative regulation of response to DNA damage stimulus (GO:2001021)

Organism: Caenorhabditis elegans
Source: WormEnrichr library GO Biological Process 2018
Set type: genes annotated to a Gene Ontology biological process

Genes (12):
ned-8, ubc-12, rpm-1, cul-1, fsn-1, abl-1, rfl-1, ula-1, rbx-1, skr-1, skr-7, prmt-5
